Organism: Mus musculus
Source: Enrichr library Allen Brain Atlas
Set type: genes expressed above or below the brain average in a brain structure
Resource: http://www.brain-map.org/

Up-regulated or higher (301):
Abat, Abhd8, Adam29, Adamts1, Adcyap1, Adra2a, Agxt2, Aida, Aldh4a1, Alkbh4, Mak, Amy2b, Anapc4, Ankrd23, Anks6, Hap1, Arhgap27, Arhgap36, Arl10, Asb4, Ascl2, Asl, Aspm, Ate1, Atoh1,
Atp13a5, AW554918, Bag2, Baiap3, Blcap, Brca1, Brwd1, Bsx, Bub3, C16ORF52, C17ORF74, C17ORF80, C17ORF98, C20ORF194, C22ORF23, C2ORF68, Calcr, Carmil3, Cartpt, Ccdc180, Ccdc78, Ccdc82, Ccl24, Cd200, Cd8b1,
Cd99l2, Cdc7, Cdh2, Cdhr2, Cdhr4, Chst7, Cish, Clec1b, Cnga4, Cnn2, Cnr2, Col22a1, Cpa4, Creb3l3, Csn2, Cst3, Ctxn2, Cul4b, Cul7, Cybb, CYP2J2, Dcaf7, Ddx55, Dlk1, Dnajc11,
Donson, Dph2, Dusp11, Dync2h1, Ece2, Ecel1, Epcam, Erp29, Esr1, Esyt3, Fah, Fam161a, Fam193a, Fbp2, Fbxo10, Fezf1, Fgfr3, Fhl1, Foxb1, Foxj1, Frat1, Frmd4a, Frmpd2, Fscn2, Fxyd6,
Fzd5, Fzd9, Gabrq, Gal, Galns, Galr1, Gdpd2, Get1, Ghrhr, Gnai2, Gnb2, Gpc3, Gpc4, Gpld1, Gpr101, Gpr171, Gpr50, Gps1, Gpx3, Grid2, Grtp1, Gstz1, Gsx1, Gtf2h2, Gtf2i,
Gtf3c2, Ngb, Gzmk, Hc, Hcrt, Hdac2, Hdac7, Hdc, Hfm1, Hpx, Hspa13, Huwe1, Hyou1, Ift81, Ikzf4, Il10rb, Il17f, Il27ra, Ints8, Iqcb1, Isl1, Itih3, KIAA1024L, KIF4A, Klhl10,
Lca5, Lepr, Lfng, Lhx9, LOC728392, Lrit2, Lrrc36, Lsamp, Ly96, Magel2, Mapk15, Marchf7, Marveld3, Masp2, Mcfd2, Mesd, Mindy4, Mrgpre, Msrb2, Mycbpap, N4bp1, N4bp2, Ndrg2, Nenf, Nipal3,
Nkain2, Nktr, Nlrc4, Nnat, Nova1, Nr0b1, Nr5a1, Odad4, Or56a3, Or5ar1, Ormdl3, Os9, Otp, Pacc1, Pcbp4, Pcdh17, Pcsk1, Pcsk1n, Pcyox1, Pdilt, Peg10, Pfdn5, Pgrmc1, Pgrmc2, Pitpnm1,
Pkp3, Plagl1, Pmch, Pnma3, Podxl2, Poldip3, Pou5f2, Ppm1n, Ppp1r14c, Prmt2, Prpsap2, Prss33, Psmb4, Psme1, Ptch1, Qpctl, Rab9b, Rbl1, Rbm14, Rbm6, Rcn1, Rest, Rimklb, Rpl37a, Rpn2,
Rps12, Rps19, Rps8, RSPH3, Rtl5, Samhd1, Samsn1, Scg2, Scrg1, Sdc2, Sema4g, Senp7, Sfxn1, Sgcz, Sgsm1, Slc12a4, Slc35e4, Slc37a1, Smad5, Sox11, Sox2, Spag16, Spcs2, Spint2, Sptlc3,
Srsf2, Ssr1, Stard3nl, Stk33, Strc, Surf4, Syce1, Tac2, Tacr3, Teddm1a, Tekt1, Tent5a, Tgds, Thsd1, Timp1, Tlr9, Tm2d3, Tm4sf20, Tm9sf4, Tmed10, Tmed4, Tmem145, Tmem176a, Tmem176b, Tmem183a,
Tmem212, Tmx1, Tra2b, Trappc5, Trhr, Tro, Ttll8, Tubg2, Ubr4, Ucp1, Usp22, Usp29, Vim, Vwa3a, Wdr6, Wsb1, Zcchc12, Zdbf2, Zfp57, Zfp639, Zfp830, Zmym3, Zmym4, ZNF23, ZNF519,
Zp3

Down-regulated or lower (300):
Pofut1, Coq3, Pin1, St6gal1, Unc50, Slc28a1, Pals2, Pls1, Rin3, Stk10, Pld1, Fzd1, Lta, Adam18, Lrguk, HIST2H3A, Myo5c, Acsm5, Sntb2, Wnk4, Ccdc157, KIAA1407, Zfp37, Tmprss12, Hoxa6,
Apobec4, Il23r, Gphb5, Cyp1a2, Eif1ax, Dhdh, Zbtb35, Plekhg4, TAS2R4, Apob, Zfp474, Pno1, Amdhd1, C10ORF107, Polr3g, Usp44, Polrmt, Cdk6, Trim38, Gpr155, Lrriq3, Mad2l1, Evpl, Lrg1, Rpia,
Kcnk6, Chit1, Sytl1, Uba1, Prkd2, Mc2r, Slc45a2, Adgrf3, Hoxd3, Ltb, Cpap, Icam4, Pfn3, Crybb2, Pabpc1l, Prss35, ZNF174, Tmem134, KIAA0586, Tgif1, Dio3, Cfap57, Soat1, Gpbar1, Sucnr1,
Tdg, Lysmd1, Lrrtm2, Sec14l4, Abo, Ipp, Amtn, Mob1b, Prr11, Gramd2a, C11ORF88, Tppp2, Gtsf1l, ZNF707, Ankrd53, Epha2, Gpr150, Aloxe3, Muc5b, Tfeb, Diaph1, Tmed5, C2ORF76, Pkd1l3, Ube2w,
Pyroxd1, Mrgprx1, Gxylt2, Kif20a, Txndc8, Myf5, Igfals, Tmem106a, Trim6, Hsd17b1, Cwf19l1, Tbxa2r, Csf3, Tmem63b, Ankrd12, Ogg1, Lrrc39, Elp4, Fgd4, Bag5, Slc36a3, Dpp7, Ehd1, Recql, Pgp,
Psd4, Ankle1, Otc, Dnai1, Fabp6, C1ORF210, Mrpl55, Clec16a, Evx2, Cyp2u1, Heatr5a, Prrg2, Mkks, Supt7l, Asb10, Sgcg, Hal, Ms4a1, Lgi2, Klrd1, Dnaaf10, Cript, Esf1, Clcnka, Plpp6,
Gtf3a, Rnf5, Ttll4, Pde6c, C8b, Slc7a13, Ube3b, Lrrc56, Rnf19a, CXORF21, Fam47c, Dppa2, Lpin3, Dph1, Mad2l2, Ankrd7, Klb, C7ORF55, Rab33b, Vwa3b, Otoa, Ppp3cc, Tmem213, Upp1, Mc1r,
Tmem232, C18ORF8, Spty2d1, Cd53, Slc25a31, KIAA2018, Fcamr, Man1c1, Sycn, Klhl38, Cd3d, Mylpf, Rxfp4, Shroom4, Ccdc93, Mrpl46, Ift20, Klk8, Pacrg, Fcrl1, Klhl6, Ttc9, Slc37a4, Mob3c, LOC100129520,
Lrrc8e, C1qtnf5, Tnfsf18, Pxmp4, Mia2, Spry3, Fdxacb1, Zkscan3, Aadacl4, Kcnc3, ZNF184, Acox3, Grxcr1, Lcn10, Sco1, C16ORF46, Wdr76, Itgb4, Aoc3, Ttc39b, Nox3, Crlf1, Prr16, Psmd9, Gpr63,
Fam3b, Rasef, Cercam, Rft1, Trdmt1, Arl6ip4, Crygc, Vamp5, Depdc1b, Ifnk, Dhx38, C9ORF9, Asb11, Hepacam2, Arb2a, Adck2, Kcnn1, Fsip1, P3h2, Il9r, Ift70b, C17ORF67, A2ml1, Zwilch, Sgms2,
Tuft1, Abhd6, Fcer1a, Ptcd3, Bola1, Pon2, Cfap70, TCTE3, Or6k2, Gstk1, Fam78a, Dbf4, Cby2, Gorab, Fbxl18, Taf5l, Gins3, Paqr3, Pck1, Sgsh, Hp, Ints5, Harbi1, Gpr160, Ccdc102a,
Ltbp2, Krt39, Cldn23, Ush2a, Ttc36, Exoc2, Irak1bp1, Mtnr1b, Irak4, Ube2g1, Sack1a, Adad1, Cd40lg, Plekho1, Rbak, Glcci1, Hltf, Skp2, Cldnd2, Ankmy1, Lrrc8b, Fbxl14, SERHL2, Nhp2, Mllt6

Set: peduncular part of dorsomedial hypothalamic nucleus
